ERBB signaling pathway
Gallus gallus, Gene Ontology annotations

The series of molecular signals initiated by binding of a ligand to a member of the ERBB family of receptor tyrosine kinases on the surface of a cell, and ending with the regulation of a downstream cellular process, e.g. transcription.

Identifier: GO:0038127
Synonyms: EGF receptor family signaling pathway; ErbB signaling; ERBB signalling pathway
Parent terms: is a cell surface receptor protein tyrosine kinase signaling pathway
Child terms with annotated genes: epidermal growth factor receptor signaling pathway (35); ERBB2 signaling pathway (16); ERBB3 signaling pathway (8); ERBB4 signaling pathway (9)
Aspect: biological process
Evidence codes: IBA biological aspect of ancestor; IEA electronic annotation; ISS sequence or structural similarity

Genes annotated directly (2):
- NRG1 (neuregulin 1): involved in, ISS; IEA
- PTPN11 (protein tyrosine phosphatase non-receptor type 11): involved in, IBA

Genes annotated directly: involved in, IEA (5):
- ERBB2 (erb-b2 receptor tyrosine kinase 2)
- ERBB3 (erb-b2 receptor tyrosine kinase 3)
- MAP2K1 (mitogen-activated protein kinase kinase 1)
- MAPK3 (mitogen-activated protein kinase 3)
- RAF1 (Raf-1 proto-oncogene, serine/threonine kinase)

Further genes annotated to more specific terms (39):
A0A8V0ZUU8, ABL1, ABL2, ADAM17, ADRA2A, ADRA2B, BCAR3, BRAF, BTC, CPNE3, CTNNB1, DGKQ, EFEMP1, EGF, EGFR, EPGN, ERBB4, EREG, FAM83A, GAREM1, GRB2, HBEGF, MYOC, NPR2, NRG2,
NRG3, NRG4, PLCE1, PLCG1, PRICKLE1, PTK2, PTK2B, PTPRR, SHC1, SOCS5, SOX9, SRC, TGFA, VIL1
